Organism: Caenorhabditis elegans
Source: WormEnrichr library GO Biological Process AutoRIF
Set type: genes linked to the term through PubMed papers that mention both

Genes (50):
abi-1, atl-1, cdc-42, cdk-1, cdk-4, ced-13, chk-1, cki-1, cye-1, cyk-1, daf-16, daf-2, daf-9, egl-1, exc-5, exc-6, fan-1, fem-2, gex-2, gex-3, hsf-1, inft-2, ins-35, ins-7, let-502,
lin-39, lys-4, max-2, mel-11, mel-28, nhr-67, pak-1, plk-1, rad-51, rga-2, rhgf-2, rho-1, set-1, set-2, spat-1, spd-2, spd-5, sptf-3, sun-1, ubxn-3, unc-58, unc-84, wrn-1, wve-1, zyg-12

Gene set: regulation of cell cycle process (GO:0010564)
